# Uncharacterized-1 iModulon

Organism: Pseudomonas aeruginosa PAO1
Source: iModulonDB, dataset precise364
Method: independent component analysis of an RNA expression compendium
Expression variance explained: 0.75%

Member genes:
- PA0456: cold-shock protein [Transcription]
- PA0588: hypothetical protein [Signal transduction mechanisms]
- rsmA (PA0905): carbon storage regulator [Translation, ribosomal structure and biogenesis]
- oprL (PA0973): peptidoglycan associated lipoprotein OprL [Cell wall/membrane/envelope biogenesis]
- PA1041: hypothetical protein [Cell wall/membrane/envelope biogenesis]
- PA1168: hypothetical protein
- ansB (PA1337): glutaminase-asparaginase [Amino acid transport and metabolism]
- PA1414: hypothetical protein
- flhF (PA1453): flagellar biosynthesis regulator FlhF [Cell motility]
- sucC (PA1588): succinyl-CoA ligase subunit beta [Nucleotide transport and metabolism]
- sigX (PA1776): RNA polymerase sigma factor SigX [Transcription]
- oprF (PA1777): outer membrane porin F [Cell wall/membrane/envelope biogenesis]
- catA (PA2507): catechol 1,2-dioxygenase [Secondary metabolites biosynthesis, transport, and catabolism]
- catB (PA2509): muconate cycloisomerase I [Cell wall/membrane/envelope biogenesis]
- infC (PA2743): translation initiation factor IF-3 [Translation, ribosomal structure and biogenesis]
- oprI (PA2853): outer membrane lipoprotein OprI [Function unknown]
- PA2883: hypothetical protein [Function unknown]
- acpP (PA2966): acyl carrier protein [Lipid transport and metabolism]
- PA3040: hypothetical protein [Function unknown]
- rmf (PA3049): ribosome modulation factor [Translation, ribosomal structure and biogenesis]
- PA3572: hypothetical protein
- PA3691: hypothetical protein [Cell wall/membrane/envelope biogenesis]
- lptF (PA3692): outer membrane porin F [Cell wall/membrane/envelope biogenesis]
- PA3785: hypothetical protein [Function unknown]
- PA3786: hypothetical protein [Function unknown]
- PA4141: hypothetical protein
- rpmJ (PA4242): 50S ribosomal protein L36 [Translation, ribosomal structure and biogenesis]
- rpsL (PA4268): 30S ribosomal protein S12 [Translation, ribosomal structure and biogenesis]
- PA4351: acyltransferase [Lipid transport and metabolism]
- PA4352: hypothetical protein [Signal transduction mechanisms]
- ftsZ (PA4407): cell division protein FtsZ [Cell cycle control, cell division, chromosome partitioning]
- PA4463: hypothetical protein [Translation, ribosomal structure and biogenesis]
- pilA (PA4525): type 4 fimbrial protein PilA [Cell motility]
- PA4607: hypothetical protein [Function unknown]
- PA4739: hypothetical protein [Function unknown]
- PA4874: hypothetical protein [Function unknown]
- algP (PA5253): alginate regulatory protein AlgP [Energy production and conversion]

Category: Uncharacterized
